regulation of RNA stability
Mus musculus, Gene Ontology annotations

Any process that modulates the propensity of RNA molecules to degradation. Includes processes that both stabilize and destabilize RNAs.

Identifier: GO:0043487
Parent terms: is a regulation of catabolic process; is a post-transcriptional regulation of gene expression; is a regulation of RNA metabolic process; is a regulation of biological quality
Regulates: regulates RNA catabolic process
Child terms with annotated genes: regulation of tRNA stability (12); regulation of mRNA stability (194); RNA stabilization (92); regulation of rRNA stability (1); RNA destabilization (106)
Aspect: biological process
Evidence codes: IEA electronic annotation; IMP mutant phenotype

Genes annotated directly (4):
- Mettl14 (methyltransferase 14, N6-adenosine-methyltransferase subunit): involved in, IEA
- Mettl3 (methyltransferase 3, N6-adenosine-methyltransferase complex catalytic subunit): involved in, IEA
- Nlrp5 (NLR family, pyrin domain containing 5): acts upstream of or within, IMP PMID:11062459
- Parn (poly(A)-specific ribonuclease (deadenylation nuclease)): involved in, IEA

Further genes annotated to more specific terms (214):
Adarb2, Ago1, Ago2, Ago3, Akt1, Alkbh5, Ang, Ang2, Ang3, Ang4, Angel2, Apex1, Apobec1, Arid5a, Axin2, Boll, Brf1, Cacng7, Calcr, Caprin1, Carhsp1, Celf1, Cfap161, Cirbp, CK137956,
Cnot1, Cnot2, Cnot3, Cnot4, Cnot6, Cnot6l, Cnot7, Cnot8, Cnot9, Cpeb3, Cryz, Csdc2, Csde1, Cul4a, Dazl, Dcaf12, Dcp1a, Dcp1b, Dcp2, Dcps, Ddx49, Dhx36, Dhx9, Dicer1, Dis3l2,
Dkc1, Dnd1, Dxo, E2f1, Eif4enif1, Elavl1, Elavl4, Epha4, Fam76b, Fastk, Fastkd1, Fastkd2, Fastkd3, Fastkd5, Fbll1, Fmr1, Fto, Fus, Fxr1, Fxr2, Gdnf, Gigyf2, Gtsf1, Helz, Hnrnpa0,
Hnrnpd, Hnrnpu, Igf2bp1, Igf2bp2, Igf2bp3, Ikbke, Jak2, Khnyn, Khsrp, L1td1, Larp1, Larp4b, Lin28b, Lsm1, Mapk8, Mapk9, Mapkapk2, Meioc, Mettl1, Mettl16, Mettl4, Mex3d, Mir144, Mir196a-1, Mir196a-2,
Mir196b, Mir451a, Mir451b, Mir466l, Mlh1, Mov10, Mtor, Myd88, Naf1, Nanos1, Nanos2, Nanos3, Nicol1, Noct, Npm1, Nrde2, Nsun2, Nynrin, Pabpc1, Pabpc4, Pabpn1, Pabpn1l, Paip1, Pan2, Pan3,
Patl1, Patl2, Pcbp4, Pde12, Phax, Pias4, Piwil1, Piwil2, Piwil4, Plekhn1, Plxnb2, Pnldc1, Pnpt1, Prrc2a, Prrc2b, Pum1, Pum2, Qki, Rbm10, Rbm24, Rbm33, Rbm38, Rbm46, Rbm47, Rbx1,
Rc3h1, Rc3h2, Rida, Rnasel, Rnh1, Rock1, Rock2, Samd4, Samd4b, Scgb1a1, Secisbp2, Senp1, Sgms1os1, Slc11a1, Slfn2, Srsf1, Stat3, Syncrip, Taf15, Tardbp, Tbrg4, Tent4a, Tent4b, Tent5a, Tent5b,
Tent5c, Tent5d, Thrap3, Tirap, Tnfrsf1b, Tnrc6a, Tnrc6b, Tnrc6c, Tob1, Traf2, Traf3ip2, Traf5, Trdmt1, Trim71, Tut1, Tut4, Tut7, Upf1, Vegfa, Vim, Vip, Wdr4, Ybx1, Ybx2, Ythdf1,
Ythdf2, Ythdf3, Zar1, Zc3h12a, Zc3h12b, Zc3h12c, Zc3h12d, Zc3h14, Zc3h18, Zcchc17, Zfp36, Zfp36l1, Zfp36l2, Zfp36l3
